Organism: Homo sapiens
Source: Enrichr library Human Gene Atlas
Set type: genes expressed above or below average in a tissue or tissue sample
Resource: http://biogps.org/downloads/

Genes (69):
RIN3, PAPOLA, NACC2, KRT75, MRGPRX4, ZNF569, CDH19, MUC5AC, ZC3H12C, CRYGD, OTUD6B, POLR1G, MLLT10, SNX22, OR7D2, PRX, PMP22, ZNF470, PAXBP1, ADAMTS9, RAB43, OR9A4, MEFV, POU4F1, ADAMTS19,
MTAP, NR5A2, CNTNAP4, CALCA, THTPA, ZNF816, FRMD3, SLC41A1, SH3GL3, PURB, IGFL2, TRIM4, LOC341112, GTPBP3, KCNG4, MED12L, ZSCAN5A, AVIL, TBCEL, SDK2, PRPH, DACH2, TCTN2, WDR31, OR5V1,
PRKAB2, OTUD4, GOLGA2P2Y, DISP2, CLDN20, ZBED4, APBA1, SLC2A13, HTR3A, AGFG2, WT1-AS, MFNG, CDYL2, SLCO4C1, TCP11L2, OR13D1, KRT82, SRY, RHBDD1

Set: DorsalRootGanglion
